Set: Endothelial Cell (id:177)
Organism: Homo sapiens
Source: Enrichr library HuBMAP ASCT plus B augmented w RNAseq Coexpression
Set type: marker genes of a cell type
Resource: https://hubmapconsortium.github.io/ccf-asct-reporter/

Genes (96):
- GIMAP5 (GTPase, IMAP family member 5)
- ABCA6 (ATP binding cassette subfamily A member 6)
- PLA2G4C (phospholipase A2 group IVC)
- FPR3 (formyl peptide receptor 3)
- TFEC (transcription factor EC)
- RASGRP3 (RAS guanyl releasing protein 3)
- AIF1 (allograft inflammatory factor 1)
- FHL5 (four and a half LIM domains 5)
- ENTPD1 (ectonucleoside triphosphate diphosphohydrolase 1)
- ESAM (endothelial cell adhesion molecule)
- TIE1 (tyrosine kinase with immunoglobulin like and EGF like domains 1)
- CLEC14A (C-type lectin domain containing 14A)
- CALCRL (calcitonin receptor like receptor)
- ARHGEF15 (Rho guanine nucleotide exchange factor 15)
- CSF2RB (colony stimulating factor 2 receptor subunit beta)
- FOLR2 (folate receptor beta)
- MS4A6A (membrane spanning 4-domains A6A)
- FCGR3A (Fc gamma receptor IIIa)
- LYVE1 (lymphatic vessel endothelial hyaluronan receptor 1)
- XAF1 (XIAP associated factor 1)
- CD34 (CD34 molecule)
- ZNF366 (zinc finger protein 366)
- SELE (selectin E)
- ABCA9 (ATP binding cassette subfamily A member 9)
- ICAM2 (intercellular adhesion molecule 2)
- ELMO1 (engulfment and cell motility 1)
- LPAR6 (lysophosphatidic acid receptor 6)
- A2M (alpha-2-macroglobulin)
- PCDH12 (protocadherin 12)
- ADGRF5 (adhesion G protein-coupled receptor F5)
- EMCN (endomucin)
- PECAM1 (platelet and endothelial cell adhesion molecule 1)
- USHBP1 (USH1 protein network component harmonin binding protein 1)
- VWF (von Willebrand factor)
- GPR34 (G protein-coupled receptor 34)
- LAPTM5 (lysosomal protein transmembrane 5)
- ZEB2 (zinc finger E-box binding homeobox 2)
- WDFY4 (WDFY family member 4)
- MSR1 (macrophage scavenger receptor 1)
- STAB1 (stabilin 1)
- FAM124B (family with sequence similarity 124 member B)
- SHE (Src homology 2 domain containing E)
- SCARF1 (scavenger receptor class F member 1)
- CD93 (CD93 molecule)
- TAL1 (TAL bHLH transcription factor 1, erythroid differentiation factor)
- LILRB5 (leukocyte immunoglobulin like receptor B5)
- FLT1 (fms related receptor tyrosine kinase 1)
- GIMAP7 (GTPase, IMAP family member 7)
- GIMAP6 (GTPase, IMAP family member 6)
- MRC1 (mannose receptor C-type 1)
- ABI3 (ABI family member 3)
- GIMAP4 (GTPase, IMAP family member 4)
- GPR4 (G protein-coupled receptor 4)
- MS4A7 (membrane spanning 4-domains A7)
- CCL14 (C-C motif chemokine ligand 14)
- ACVRL1 (activin A receptor like type 1)
- FGL2 (fibrinogen like 2)
- MYCT1 (MYC target 1)
- VSIG4 (V-set and immunoglobulin domain containing 4)
- GIMAP8 (GTPase, IMAP family member 8)
- CLEC1A (C-type lectin domain family 1 member A)
- TDRD10 (tudor domain containing 10)
- PLVAP (plasmalemma vesicle associated protein)
- MMRN1 (multimerin 1)
- ANGPT2 (angiopoietin 2)
- C1QC (complement C1q C chain)
- GJA4 (gap junction protein alpha 4)
- LCP2 (lymphocyte cytosolic protein 2)
- ERG (ETS transcription factor ERG)
- GBP4 (guanylate binding protein 4)
- LRRC32 (leucine rich repeat containing 32)
- C1QB (complement C1q B chain)
- MPEG1 (macrophage expressed 1)
- MYH11 (myosin heavy chain 11)
- C1QA (complement C1q A chain)
- SELP (selectin P)
- ADCY4 (adenylate cyclase 4)
- HCLS1 (hematopoietic cell-specific Lyn substrate 1)
- CLDN5 (claudin 5)
- RAMP3 (receptor activity modifying protein 3)
- ECSCR (endothelial cell surface expressed chemotaxis and apoptosis regulator)
- CSF1R (colony stimulating factor 1 receptor)
- GGT5 (gamma-glutamyltransferase 5)
- RNASE1 (ribonuclease A family member 1, pancreatic)
- F13A1 (coagulation factor XIII A chain)
- FLI1 (Fli-1 proto-oncogene, ETS transcription factor)
- TM6SF1 (transmembrane 6 superfamily member 1)
- CDH5 (cadherin 5)
- NOTCH4 (notch receptor 4)
- HLA-DPB1 (major histocompatibility complex, class II, DP beta 1)
- CD163 (CD163 molecule)
- TYROBP (transmembrane immune signaling adaptor TYROBP)
- CFLAR (CASP8 and FADD like apoptosis regulator)
- GIMAP1 (GTPase, IMAP family member 1)
- FGD5 (FYVE, RhoGEF and PH domain containing 5)
- MS4A4A (membrane spanning 4-domains A4A)
